Pathway: Antigen processing: Ubiquitination & Proteasome degradation
Species: Rattus norvegicus
Database: Reactome, Enrichment Map gene sets
Identifier: R-RNO-983168.1
Note: members projected from human orthologs

Genes (276):
Adrm1, Anapc1, Anapc10, Anapc13, Anapc2, Anapc4, Anapc5, Anapc7, Arel1, Arih2, Asb1, Asb11, Asb12, Asb13, Asb14, Asb15, Asb16, Asb17, Asb18, Asb4, Asb5, Asb6, Asb7, Asb8, Asb9,
Atg7, Blmh, Btbd1, Btbd6, Btrc, Cblb, Cbll1, Ccnf, Cdc16, Cdc20, Cdc23, Cdc26, Cdc27, Cdc34, Cul1, Cul2, Cul3, Cul5, Cul7, Dcaf1, Det1, Dtx3l, Dzip3, Elob, Eloc,
Fbxl15, Fbxl16, Fbxl18, Fbxl19, Fbxl21, Fbxl3, Fbxl4, Fbxl5, Fbxl7, Fbxo10, Fbxo11, Fbxo15, Fbxo17, Fbxo2, Fbxo21, Fbxo22, Fbxo27, Fbxo30, Fbxo31, Fbxo32, Fbxo4, Fbxo40, Fbxo41, Fbxo44, Fbxo6,
Fbxo7, Fbxo9, Fbxw10, Fbxw11, Fbxw17, Fbxw2, Fbxw4, Fbxw5, Fbxw7, Fbxw8, Fbxw9, Fzr1, Gan, Glmn, Hace1, Hectd1, Hectd2, Hectd3, Hecw2, Herc1, Herc2, Herc3, Herc4, Herc6, Itch,
Kbtbd7, Kbtbd8, Kctd6, Kctd7, Keap1, Klhl11, Klhl13, Klhl2, Klhl20, Klhl21, Klhl22, Klhl25, Klhl3, Klhl41, Klhl5, Lmo7, Lnpep, Lnx1, Lonrf1, Lrr1, Lrrc41, Lrsam1, Ltn1, Mex3c, Mgrn1,
Mib2, Mkrn1, Mylip, Nedd4, Nedd4l, Npepps, Pja1, Pja2, Prkn, Psma1, Psma2, Psma3, Psma4, Psma5, Psma6, Psma7, Psmb1, Psmb2, Psmb3, Psmb4, Psmb5, Psmb6, Psmb6l1, Psmb7, Psmc1,
Psmc2, Psmc3, Psmc4, Psmc5, Psmc6, Psmd1, Psmd11, Psmd12, Psmd13, Psmd14, Psmd2, Psmd3, Psmd6, Psmd7, Psmd8, Rbbp6, Rbck1, Rbx1, Rchy1, Rnf111, Rnf114, Rnf115, Rnf123, Rnf126, Rnf130,
Rnf138, Rnf14, Rnf144b, Rnf182, Rnf19a, Rnf19b, Rnf213, Rnf217, Rnf220, Rnf25, Rnf34, Rnf4, Rnf41, Rnf6, Rnf7, Rps27a, Sh3rf1, Siah1, Siah2, Skp1, Skp2, Smurf1, Smurf2, Socs1, Socs3,
Spsb1, Spsb2, Spsb4, Stub1, Thop1, Tpp2, Traf7, Traip, Trim11, Trim21, Trim32, Trim36, Trim37, Trim39, Trim41, Trim50, Trim63, Trim69, Trim71, Trim9, Trip12, Uba1, Uba3, Uba5, Uba6,
Uba7, Ubac1, Ubb, Ubbl1, Ubc, Ube2a, Ube2b, Ube2c, Ube2d1, Ube2d2, Ube2d3, Ube2e1, Ube2e2, Ube2e3, Ube2f, Ube2g1, Ube2g2, Ube2h, Ube2j1, Ube2j2, Ube2k, Ube2l3, Ube2l6, Ube2m, Ube2o,
Ube2q1, Ube2q2, Ube2r2, Ube2s, Ube2u, Ube2v1l1, Ube2v2, Ube2w, Ube2z, Ube3a, Ube3b, Ube3c, Ube3d, Ube4a, Ubox5, Ubr1, Ubr2, Ubr4, Ufl1, Unkl, Vhl, Wsb1, Wwp1, Zbtb16, Znrf1,
Znrf2
